Rosuvastatin
Homo sapiens, Harmonizome dataset HMDB Metabolites of Enzymes

Link: http://www.hmdb.ca/metabolites/HMDB15230
Set type: metabolite
Association: protein-metabolite associations by manual literature curation
Measurement: association by literature curation

Genes (7):
- HMGCR (3-hydroxy-3-methylglutaryl-CoA reductase)
- CYP3A4 (cytochrome P450 family 3 subfamily A member 4)
- CYP3A5 (cytochrome P450 family 3 subfamily A member 5)
- CYP2C19 (cytochrome P450 family 2 subfamily C member 19)
- ABCC4 (ATP binding cassette subfamily C member 4 (PEL blood group))
- CYP2C9 (cytochrome P450 family 2 subfamily C member 9)
- ABCC1 (ATP binding cassette subfamily C member 1 (ABCC1 blood group))
